Gene set: autistic
Species: Homo sapiens
Database: Harmonizome dataset GeneRIF Biological Term Annotations
Set type: biological term
Association: gene-biological term associations from literature-supported statements describing functions of genes
Measurement: association by literature curation

Genes (87):
- GABRG2 (gamma-aminobutyric acid type A receptor subunit gamma2)
- HTR2A (5-hydroxytryptamine receptor 2A)
- ADM (adrenomedullin)
- PITX1 (paired like homeodomain 1)
- ACY1 (aminoacylase 1)
- GRM8 (glutamate metabotropic receptor 8)
- NTRK1 (neurotrophic receptor tyrosine kinase 1)
- ESR2 (estrogen receptor 2)
- AKT1 (AKT serine/threonine kinase 1)
- NFKB1 (nuclear factor kappa B subunit 1)
- PRRG4 (proline rich and Gla domain 4)
- CTSD (cathepsin D)
- SCN3A (sodium voltage-gated channel alpha subunit 3)
- ROBO2 (roundabout guidance receptor 2)
- IL1RAPL1 (interleukin 1 receptor accessory protein like 1)
- CYP11B1 (cytochrome P450 family 11 subfamily B member 1)
- WFS1 (wolframin ER transmembrane glycoprotein)
- SLC9A9 (solute carrier family 9 member A9)
- NLGN4X (neuroligin 4 X-linked)
- AVPR1B (arginine vasopressin receptor 1B)
- TAC1 (tachykinin precursor 1)
- PER1 (period circadian regulator 1)
- AVPR1A (arginine vasopressin receptor 1A)
- HTR1A (5-hydroxytryptamine receptor 1A)
- C4B (complement C4B (Chido/Rodgers blood group))
- TP53 (tumor protein p53)
- SEMA5A (semaphorin 5A)
- UBE2H (ubiquitin conjugating enzyme E2 H)
- GRPR (gastrin releasing peptide receptor)
- EN2 (engrailed homeobox 2)
- MBD6 (methyl-CpG binding domain protein 6)
- PWAR5 (Prader Willi/Angelman region RNA 5)
- FOXP1 (forkhead box P1)
- GPX1 (glutathione peroxidase 1)
- TSC2 (TSC complex subunit 2)
- ROBO1 (roundabout guidance receptor 1)
- RELN (reelin)
- CASP3 (caspase 3)
- CYP21A2 (cytochrome P450 family 21 subfamily A member 2)
- PAX6 (paired box 6)
- AVP (arginine vasopressin)
- GAD1 (glutamate decarboxylase 1)
- ITGA4 (integrin subunit alpha 4)
- GFAP (glial fibrillary acidic protein)
- SPP1 (secreted phosphoprotein 1)
- RORA (RAR related orphan receptor A)
- DLX6 (distal-less homeobox 6)
- NLGN3 (neuroligin 3)
- NTS (neurotensin)
- MBP (myelin basic protein)
- NTF3 (neurotrophin 3)
- RAPGEF4 (Rap guanine nucleotide exchange factor 4)
- TNF (tumor necrosis factor)
- SLC25A12 (solute carrier family 25 member 12)
- NPTX2 (neuronal pentraxin 2)
- ABAT (4-aminobutyrate aminotransferase)
- MAG (myelin associated glycoprotein)
- BDNF (brain derived neurotrophic factor)
- HOXA1 (homeobox A1)
- CNR1 (cannabinoid receptor 1)
- OXT (oxytocin/neurophysin I prepropeptide)
- TSC1 (TSC complex subunit 1)
- SHH (sonic hedgehog signaling molecule)
- CYP17A1 (cytochrome P450 family 17 subfamily A member 1)
- IL6 (interleukin 6)
- PCDH19 (protocadherin 19)
- SLC6A4 (solute carrier family 6 member 4)
- CCL22 (C-C motif chemokine ligand 22)
- CCL17 (C-C motif chemokine ligand 17)
- SCN2A (sodium voltage-gated channel alpha subunit 2)
- WNT2 (Wnt family member 2)
- HMGB1 (high mobility group box 1)
- GRIN2A (glutamate ionotropic receptor NMDA type subunit 2A)
- CADPS2 (calcium dependent secretion activator 2)
- MAOB (monoamine oxidase B)
- BCL2 (BCL2 apoptosis regulator)
- FOXP2 (forkhead box P2)
- DLX5 (distal-less homeobox 5)
- MECP2 (methyl-CpG binding protein 2)
- CYP19A1 (cytochrome P450 family 19 subfamily A member 1)
- SP1 (Sp1 transcription factor)
- CNR2 (cannabinoid receptor 2)
- SHANK3 (SH3 and multiple ankyrin repeat domains 3)
- CSMD3 (CUB and Sushi multiple domains 3)
- HLA-DRB1 (major histocompatibility complex, class II, DR beta 1)
- IL17A (interleukin 17A)
- MBD1 (methyl-CpG binding domain protein 1)
